# Signaling: other

Organism: Caenorhabditis elegans
Source: WormCat

Genes (71):
- Y53C12A.3 (Protein YIPF)
- K09C6.2 (Protein kinase domain-containing protein)
- F23C8.8 (Protein kinase domain-containing protein)
- scyl-1 (Protein kinase domain-containing protein)
- vab-19 (ANK_REP_REGION domain-containing protein)
- nra-4 (Nicotinic receptor-associated protein 4)
- pbo-1 (EF-hand domain-containing protein)
- R02C2.1 (Protein kinase domain-containing protein)
- hint-3 (Adenosine 5'-monophosphoramidase HINT3)
- cnk-1 (Connector enhancer of kinase suppressor of ras)
- cla-1 (Protein clarinet)
- C25H3.1 (non-specific serine/threonine protein kinase)
- srfb-1 (Serum response factor-binding protein 1)
- C36B7.1 (dual-specificity kinase)
- Y54G9A.7 (DUF1713 domain-containing protein)
- F29A7.4 (CB1 cannabinoid receptor-interacting protein 1)
- sdpn-1 (SH3 domain-containing protein)
- rcan-1 (Calcipressin-like protein)
- ZK632.12 (uncharacterized protein)
- ist-1 (IRS-type PTB domain-containing protein)
- frpr-14 (G-protein coupled receptors family 1 profile domain-containing protein)
- citk-1 (Phorbol-ester/DAG-type domain-containing protein)
- cup-14 (RUN domain-containing protein;Rubicon Homology domain-containing protein)
- F31E3.2 (Putative serine/threonine-protein kinase F31E3.2)
- K08H2.5 (Protein kinase domain-containing protein)
- D2023.6 (ABC1 atypical kinase-like domain-containing protein)
- ZK669.5 (GTP-binding protein Rheb;GTP-binding protein Rhes)
- C06A12.3 (GSKIP domain-containing protein)
- crml-1 (CARMIL pleckstrin homology domain-containing protein)
- VY10G11R.1 (Protein kinase domain-containing protein)
- F59G1.4 (LisH domain-containing protein;VQ domain-containing protein)
- spat-1 (Protein aurora borealis)
- Y17G9B.5 (Evolutionarily conserved signaling intermediate in Toll pathway, mitochondrial)
- K09E9.4 (NET domain-containing protein)
- T24D5.4 (non-specific serine/threonine protein kinase)
- gipc-1 (PDZ domain-containing protein)
- hpa-2 (pseudo)
- F49C12.7 (CHK kinase-like domain-containing protein)
- cas-1 (Adenylyl cyclase-associated protein;C-CAP/cofactor C-like domain-containing protein)
- frm-8 (FERM and PDZ domain-containing protein 4)
- hop-1 (Presenilin hop-1)
- sorb-1 (SH3 domain-containing protein;Sorbin and SH3 domain-containing protein 1 homolog)
- hpa-1 (Receptor L-domain domain-containing protein)
- memo-1 (Protein MEMO1;Protein memo-1 homolog)
- tbck-1 (TBC domain-containing protein kinase-like protein)
- Y32H12A.7 (ABC1 atypical kinase-like domain-containing protein)
- sqst-1 (ZZ-type domain-containing protein)
- lelo-1 (GSKIP domain-containing protein)
- Y57G11C.22 (PRKCA-binding protein)
- K04C1.5 (non-specific serine/threonine protein kinase)
- frpr-15 (G-protein coupled receptors family 1 profile domain-containing protein)
- Y47H9C.8 (NACHT_N domain-containing protein)
- par-5 (14-3-3 domain-containing protein;14-3-3-like protein 1)
- T21C9.6 (Phosphoenolpyruvate synthase)
- gipc-2 (PDZ domain-containing protein)
- aka-1 (FYVE-type domain-containing protein)
- apb-1 (AP complex subunit beta)
- F16B12.7 (Protein kinase domain-containing protein)
- shc-2 (SH2 domain-containing protein)
- K02E10.7 (Protein kinase domain-containing protein)
- vrk-1 (Serine/threonine-protein kinase VRK1)
- fog-3 (Anti-proliferative protein domain-containing protein)
- dapk-1 (Death-associated protein kinase dapk-1;non-specific serine/threonine protein kinase)
- lrk-1 (Leucine-rich repeat serine/threonine-protein kinase 1)
- C44C10.7 (Protein kinase domain-containing protein)
- max-2 (Serine/threonine-protein kinase max-2;non-specific serine/threonine protein kinase)
- mpz-1 (PDZ domain-containing protein)
- lin-10 (Protein lin-10)
- gras-1 (General receptor for phosphoinositides 1-associated scaffold protein 1 homolog)
- soc-1 (Multisubstrate adapter protein soc-1)
- F16B12.5 (pseudo)
